Organism: Homo sapiens
Source: Probes & Drugs

Targets (6):
- CYP2C9 (cytochrome P450 family 2 subfamily C member 9): biochemical pActivity 5.46
- CYP2D6 (cytochrome P450 family 2 subfamily D member 6 (gene/pseudogene)): biochemical pActivity 4.33
- CYP3A4 (cytochrome P450 family 3 subfamily A member 4): biochemical pActivity 4.82
- FABP3 (fatty acid binding protein 3): biochemical pActivity 5.39
- FABP4 (fatty acid binding protein 4): biochemical pActivity 7.76
- FABP5 (fatty acid binding protein 5): biochemical pActivity 6.69

Compound: PMID27109571-Compound-15
